Disease: neurodevelopmental disorder with dysmorphic facies, brain anomalies, and seizures
Species: Caenorhabditis elegans
Database: Alliance of Genome Resources disease annotations
Description: An autosomal recessive intellectual developmental disorder characterized by microcephaly, impaired intellectual development, seizures, brain abnormalities seen on MRI, and variable dysmorphic facial features that has material basis in homozygous or compound heterozygous mutation in the GTF3C3 gene on chromosome 2q33.
Identifier: DOID:0070810
Synonyms: NEDFBS
Parent terms: is a autosomal recessive intellectual developmental disorder; is a microcephaly; is a Facies
Evidence codes: IEA electronic annotation

Associated genes (1):
- tftc-3 (TPR_REGION domain-containing protein): implicated via orthology, IEA based on GTF3C3 (Hsa)
